Gene list: ubiquitin protein ligase activity
Species: Homo sapiens
Database: Harmonizome dataset GO Molecular Function Annotations 2025
Description: Catalysis of the transfer of ubiquitin to a substrate protein via the reaction X-ubiquitin + S --> X + S-ubiquitin, where X is either an E2 or E3 enzyme, the X-ubiquitin linkage is a thioester bond, and the S-ubiquitin linkage is an isopeptide bond between the C-terminal glycine of ubiquitin and the epsilon-amino group of lysine residues in the substrate. Note that this may include the extension of ubiquitin chains. (Gene Ontology, GO_0061630)
Link: http://amigo.geneontology.org/amigo/term/GO:0061630
Set type: molecular function
Association: gene-molecular function associations from curated gene annotations
Measurement: association by literature curation

Genes (314):
AMFR, ANAPC11, ANKIB1, AREL1, ARIH1, ARIH2, ARK2C, ARK2N, ASB1, ASB12, ASB2, BFAR, BIRC2, BIRC3, BIRC7, BSPRY, C10orf90, C6orf89, CARD16, CBL, CBLL1, CBLL2, CCAR1, CDC42, CUL3,
CUL4A, CUL9, DCST1, DTX1, DTX2, DTX3, DTX3L, DTX4, FANCL, FBXL22, FBXO17, FBXO2, FBXO27, FBXO44, FBXO6, GID4, HACE1, HECTD1, HECTD2, HECW1, HECW2, HERC2, HERC3, HERC4, HERC5,
HERC6, HLTF, HUWE1, IRF2BP1, IRF2BPL, ITCH, KCMF1, LOC122513141, LRSAM1, LTN1, MARCHF1, MARCHF2, MARCHF5, MARCHF6, MARCHF7, MARCHF8, MDM2, MEFV, MEX3C, MGRN1, MIB1, MIB2, MKRN1, MKRN2, MKRN3,
MMAB, MMACHC, MSL2, MUL1, MYCBP2, MYLIP, NCCRP1, NEDD4, NEDD4L, NEURL1, NEURL1B, NEURL2, NEURL3, NEURL4, NFX1, NHLRC1, NHLRC3, NSMCE1, NT5C2, PDZRN3, PELI1, PELI2, PELI3, PEX10, PEX12,
PEX2, PJA1, PJA2, PPIL2, PPP1R11, PRKN, PRPF19, RAG1, RBBP6, RBX1, RC3H1, RC3H2, RCHY1, RFFL, RFPL1, RFPL2, RFPL3, RFPL4A, RFPL4AL1, RFPL4B, RFWD3, RING1, RLIM, RNF10, RNF103,
RNF11, RNF111, RNF112, RNF113A, RNF114, RNF115, RNF121, RNF122, RNF123, RNF125, RNF126, RNF128, RNF13, RNF130, RNF133, RNF135, RNF138, RNF139, RNF14, RNF144A, RNF144B, RNF145, RNF146, RNF148, RNF149,
RNF150, RNF152, RNF157, RNF166, RNF167, RNF168, RNF175, RNF180, RNF181, RNF183, RNF185, RNF186, RNF19A, RNF19B, RNF2, RNF20, RNF208, RNF212B, RNF213, RNF215, RNF216, RNF217, RNF220, RNF223, RNF225,
RNF227, RNF228, RNF25, RNF26, RNF31, RNF34, RNF38, RNF39, RNF4, RNF40, RNF41, RNF43, RNF44, RNF5, RNF6, RNF7, RNF8, RNFT1, RNFT2, RPGR, SH3RF1, SH3RF2, SH3RF3, SHPRH, SIAH1,
SIAH2, SIAH3, SMURF1, SMURF2, STUB1, SYVN1, TANK, TMEM129, TOPORS, TRAF3, TRAF3IP2, TRAF5, TRAF6, TRAF7, TRAIP, TRIM10, TRIM11, TRIM13, TRIM14, TRIM15, TRIM17, TRIM2, TRIM21, TRIM22, TRIM23,
TRIM24, TRIM25, TRIM26, TRIM27, TRIM28, TRIM3, TRIM31, TRIM32, TRIM35, TRIM37, TRIM38, TRIM39, TRIM4, TRIM40, TRIM41, TRIM43, TRIM43B, TRIM44, TRIM45, TRIM47, TRIM48, TRIM49, TRIM49B, TRIM49C, TRIM49D2,
TRIM5, TRIM50, TRIM51, TRIM51G, TRIM52, TRIM54, TRIM55, TRIM56, TRIM58, TRIM59, TRIM6-TRIM34, TRIM60, TRIM61, TRIM62, TRIM63, TRIM64, TRIM64B, TRIM64C, TRIM65, TRIM68, TRIM69, TRIM7, TRIM71, TRIM72, TRIM73,
TRIM74, TRIM75, TRIM77, TRIM8, TRIM9, TRIML1, TRIML2, TRIP12, UBE2C, UBE2D1, UBE2D2, UBE2D3, UBE2K, UBE2O, UBE3A, UBE3B, UBE3C, UBE3D, UBE4A, UBE4B, UBOX5, UBR1, UBR2, UBR3, UBR4,
UBR5, UHRF1, UHRF2, VPS11, VPS18, WDR24, WWP1, WWP2, XIAP, ZNF598, ZNRF1, ZNRF2, ZNRF3, ZNRF4
